Gene set: neuronal cell body membrane
Species: Homo sapiens
Database: Harmonizome dataset COMPARTMENTS Curated Protein Localization Evidence Scores
Description: The plasma membrane of a neuron cell body - excludes the plasma membrane of cell projections such as axons and dendrites. (Gene Ontology, GO_0032809)
Set type: cellular component
Association: protein-cellular component associations by integrating evidence from manual literature curation
Measurement: association by literature curation

Genes (8):
- DAB2IP (DAB2 interacting protein)
- SLC4A8 (solute carrier family 4 member 8)
- KCNC3 (potassium voltage-gated channel subfamily C member 3)
- CX3CR1 (C-X3-C motif chemokine receptor 1)
- GABRA5 (gamma-aminobutyric acid type A receptor subunit alpha5)
- KCNB1 (potassium voltage-gated channel subfamily B member 1)
- TACR3 (tachykinin receptor 3)
- CADM2 (cell adhesion molecule 2)
